RELA (part 1 of 3)
Homo sapiens, Harmonizome dataset ENCODE Transcription Factor Targets

v-rel avian reticuloendotheliosis viral oncogene homolog A. NF-kappa-B is a ubiquitous transcription factor involved in several biological processes. It is held in the cytoplasm in an inactive state by specific inhibitors. Upon degradation of the inhibitor, NF-kappa-B moves to the nucleus and activates transcription of specific genes. NF-kappa-B is composed of NFKB1 or NFKB2 bound to either REL, RELA, or RELB. The most abundant form of NF-kappa-B is NFKB1 complexed with the product of this gene, RELA. Four transcript variants encoding different isoforms have been found for this gene. [provided by RefSeq, Sep 2011] (NCBI Entrez Gene Database, 5970)

Link: http://www.ncbi.nlm.nih.gov/gene/5970
Set type: transcription factor
Association: target gene-transcription factor associations by binding of transcription factor near transcription start site of gene
Measurement: transcription factor DNA-binding by ChIP-seq

Genes (8531):
AAAS, AAGAB, AAK1, AAMDC, AAMP, AAR2, AARS1, AARS2, AASDH, AASDHPPT, AATF, ABCA15P, ABCA17P, ABCA3, ABCA5, ABCA7, ABCB10, ABCB4, ABCB6, ABCB8, ABCC1, ABCC10, ABCC4, ABCC5, ABCD2,
ABCD3, ABCD4, ABCE1, ABCF2, ABCF3, ABHD12, ABHD13, ABHD17A, ABHD17B, ABHD18, ABHD2, ABHD3, ABHD5, ABHD8, ABI1, ABI3, ABITRAM, ABL1, ABLIM2, ABRACL, ABRAXAS1, ABRAXAS2, ABT1, ABTB2, ACAA1,
ACAA2, ACACA, ACAD10, ACAD11, ACAD8, ACAD9, ACADM, ACADSB, ACADVL, ACAP2, ACAP3, ACAT2, ACBD3, ACBD5, ACBD6, ACCS, ACD, ACER3, ACHE, ACIN1, ACKR1, ACKR3, ACLY, ACO2, ACOT13,
ACOT7, ACOT8, ACOX1, ACOX3, ACP1, ACP2, ACSF3, ACSL1, ACSL3, ACSL5, ACSM3, ACSS1, ACTA2, ACTB, ACTG1, ACTL10, ACTL6A, ACTMAP, ACTN3, ACTR1A, ACTR1B, ACTR2, ACTR3, ACTR3B, ACTR3C,
ACTR5, ACTR8, ACY1, ACYP1, ACYP2, ADA, ADAM10, ADAM17, ADAM22, ADAM9, ADAMTS3, ADAR, ADARB2, ADAT1, ADAT2, ADAT3, ADCK1, ADCK2, ADCK5, ADD1, ADGRE5, ADGRF3, ADGRG5, ADH5, ADI1,
ADIPOR2, ADIRF, ADISSP, ADK, ADNP, ADO, ADORA2A, ADPGK, ADPRH, ADPRM, ADPRS, ADRA2B, ADRM1, ADSL, ADSS2, AEBP2, AEN, AFF1, AFF3, AFF4, AFG1L, AFG2A, AFG2B, AFG3L2, AFMID,
AFTPH, AGA, AGAP11, AGAP3, AGBL2, AGBL3, AGBL5, AGFG1, AGFG2, AGK, AGL, AGO2, AGO3, AGPAT1, AGPAT3, AGPAT4, AGPAT5, AGPS, AGTRAP, AHCTF1, AHCY, AHCYL1, AHCYL2, AHDC1, AHI1,
AHI1-DT, AHNAK, AHR, AHSA1, AHSA2P, AICDA, AIDA, AIFM1, AIFM2, AIM2, AIMP1, AIMP2, AIP, AIRIM, AK3, AK9, AKAP10, AKAP11, AKAP13, AKAP8, AKAP8L, AKAP9, AKIRIN1, AKIRIN2, AKR1A1,
AKR1B15, AKT1S1, AKT2, ALAS1, ALCAM, ALDH16A1, ALDH1B1, ALDH3A2, ALDH4A1, ALDH5A1, ALDH6A1, ALDH9A1, ALG1, ALG10, ALG14, ALG2, ALG3, ALG5, ALG6, ALG8, ALG9, ALKBH1, ALKBH2, ALKBH3, ALKBH4,
ALKBH5, ALKBH6, ALKBH8, ALMS1, ALOX5, ALS2, AMACR, AMD1, AMER1, AMIGO3, AMN1, AMOTL1, AMPD2, AMZ2, AMZ2P1, ANAPC1, ANAPC10, ANAPC13, ANAPC15, ANAPC16, ANAPC2, ANAPC5, ANAPC7, ANG, ANGEL2,
ANGPTL6, ANKAR, ANKFY1, ANKHD1, ANKHD1-EIF4EBP3, ANKIB1, ANKMY2, ANKRA2, ANKRD10, ANKRD11, ANKRD12, ANKRD13A, ANKRD13C, ANKRD13C-DT, ANKRD13D, ANKRD16, ANKRD17, ANKRD22, ANKRD24, ANKRD26, ANKRD30BL, ANKRD31, ANKRD33B, ANKRD34A, ANKRD37,
ANKRD39, ANKRD42, ANKRD46, ANKRD49, ANKRD54, ANKRD65, ANKS1A, ANKS3, ANKZF1, ANLN, ANO10, ANO5, ANO6, ANO9, ANP32A, ANP32B, ANP32E, ANTKMT, ANTXR2, ANXA11, ANXA2, ANXA2R, ANXA4, ANXA5, ANXA6,
ANXA7, AOPEP, AP1AR, AP1B1, AP1G1, AP1G2, AP1M1, AP1S2, AP1S3, AP2A1, AP2A2, AP2B1, AP2S1, AP3B1, AP3D1, AP3M1, AP3M2, AP3S1, AP3S2, AP4B1, AP4E1, AP4M1, AP4S1, AP5M1, AP5S1,
AP5Z1, APAF1, APBA3, APBB1IP, APBB2, APBB3, APC, APEH, APEX1, APEX2, APH1A, API5, APIP, APLF, APLP2, APMAP, APOBEC3B, APOBEC3C, APOBEC3H, APOBEC4, APOBR, APOL2, APOLD1, APOM, APOO,
APPL2, APRT, APTX, AQP3, AQR, ARAF, ARAP2, ARB2BP, AREL1, ARF1, ARF3, ARF4, ARF6, ARFGAP2, ARFGEF1, ARFGEF2, ARFIP1, ARFIP2, ARFRP1, ARHGAP1, ARHGAP10, ARHGAP11A, ARHGAP11B, ARHGAP12, ARHGAP15,
ARHGAP17, ARHGAP18, ARHGAP21, ARHGAP22, ARHGAP24, ARHGAP25, ARHGAP30, ARHGAP31, ARHGAP4, ARHGAP45, ARHGAP5, ARHGAP5-AS1, ARHGAP9, ARHGDIA, ARHGDIB, ARHGEF1, ARHGEF12, ARHGEF2, ARID1A, ARID1B, ARID2, ARID3A, ARID3B, ARID4A, ARID4B,
ARID5A, ARID5B, ARIH1, ARIH2, ARIH2OS, ARK2N, ARL1, ARL10, ARL13B, ARL14EP, ARL15, ARL16, ARL2, ARL2-SNX15, ARL2BP, ARL3, ARL4A, ARL5A, ARL5B, ARL6IP1, ARL6IP4, ARL6IP5, ARL6IP6, ARL8B, ARMC1,
ARMC10, ARMC5, ARMC6, ARMC8, ARMC9, ARMH1, ARMH3, ARNT, ARPC1A, ARPC1B, ARPC2, ARPC3, ARPC4, ARPC4-TTLL3, ARPC5, ARPC5L, ARPP19, ARRDC1-AS1, ARRDC2, ARRDC3, ARSB, ARSK, ART3, ARV1, ASAH1,
ASAH2B, ASAP1, ASB1, ASB16-AS1, ASB2, ASB3, ASB6, ASB7, ASCC1, ASCC3, ASF1A, ASF1B, ASH1L, ASH2L, ASNS, ASNSD1, ASPH, ASPHD2, ASPSCR1, ASXL1, ASXL2, ATAD1, ATAD2, ATAD2B, ATAD3A,
ATE1, ATF1, ATF2, ATF3, ATF4, ATF5, ATF6, ATF7, ATF7IP, ATF7IP2, ATG101, ATG12, ATG13, ATG14, ATG16L1, ATG16L2, ATG2A, ATG2B, ATG3, ATG4B, ATG4C, ATG4D, ATG5, ATG9A, ATIC,
ATL2, ATL3, ATM, ATMIN, ATN1, ATOX1, ATP10D, ATP11A, ATP11B, ATP13A1, ATP1A1, ATP1A1-AS1, ATP1B1, ATP1B3, ATP23, ATP2A2, ATP2A3, ATP2C1, ATP5F1A, ATP5F1B, ATP5F1C, ATP5F1D, ATP5F1E, ATP5IF1, ATP5MC1,
ATP5MC2, ATP5MC3, ATP5ME, ATP5MF, ATP5MF-PTCD1, ATP5MG, ATP5MJ, ATP5MK, ATP5PB, ATP5PD, ATP5PF, ATP5PO, ATP6V0A1, ATP6V0A2, ATP6V0B, ATP6V0C, ATP6V0D1, ATP6V0E1, ATP6V0E2, ATP6V1A, ATP6V1B2, ATP6V1C1, ATP6V1D, ATP6V1E1, ATP6V1E2,
ATP6V1F, ATP6V1G1, ATP6V1G2, ATP6V1H, ATP8A1, ATP9B, ATPAF1, ATPAF2, ATPSCKMT, ATR, ATRAID, ATRIP, ATRN, ATXN1, ATXN1L, ATXN2, ATXN2L, ATXN3, ATXN7L2, ATXN7L3, AUNIP, AUP1, AURKA, AURKAIP1, AURKB,
AVL9, AVPR2, AXDND1, AZI2, AZIN1, B2M, B3GALNT2, B3GALT4, B3GALT6, B3GAT3, B3GLCT, B3GNT1, B3GNT2, B3GNT7, B4GALT1, B4GALT3, B4GALT4, B4GALT5, B4GALT6, B4GALT7, B9D1, B9D2, BABAM1, BABAM2, BACC1,
BAD, BAG1, BAG2, BAG4, BAG5, BAIAP2L1, BANF1, BANK1, BANP, BAP1, BARD1, BATF, BATF3, BAX, BAZ1A, BAZ1B, BAZ2A, BAZ2B, BBC3, BBIP1, BBLN, BBOF1, BBS1, BBS10, BBS2,
BBS4, BBS7, BBX, BCAP29, BCAS2, BCAS3, BCAS4, BCAT1, BCAT2, BCCIP, BCKDHA, BCKDHB, BCKDK, BCL10, BCL11A, BCL2, BCL2A1, BCL2L1, BCL2L11, BCL2L12, BCL2L13, BCL3, BCL6B, BCL7A, BCL7B,
BCL9L, BCLAF1, BCOR, BCS1L, BDNF-AS, BDP1, BECN1, BEND4, BEND6, BET1, BET1L, BEX4, BFAR, BHLHE22, BHLHE40, BICD1, BICD2, BICRA, BID, BIN3, BIRC2, BIRC3, BIRC6, BKGD, BLCAP,
BLK, BLM, BLNK, BLOC1S1, BLOC1S1-RDH5, BLOC1S2, BLOC1S3, BLOC1S4, BLOC1S5, BLOC1S5-TXNDC5, BLOC1S6, BLTP2, BLTP3A, BLTP3B, BLVRA, BLVRB, BLZF1, BMAL1, BMAL2, BMF, BMP2, BMP2K, BMS1, BMS1P4, BNIP1,
BNIP3, BNIP3L, BNIP5, BOD1, BOD1L1, BOLA1, BOLA3, BOLA3-DT, BOP1, BORA, BORCS5, BORCS7, BORCS7-ASMT, BORCS8, BORCS8-MEF2B, BPGM, BPHL, BPNT1, BPTF, BRAF, BRAP, BRAT1, BRCA1, BRCA2, BRD8,
BRF2, BRI3BP, BRIX1, BRK1, BRMS1, BRMS1L, BROX, BRPF3, BRWD1, BRWD1-AS1, BSCL2, BSDC1, BSG, BSPRY, BST2, BTAF1, BTBD1, BTBD10, BTBD19, BTBD7, BTBD9, BTD, BTF3, BTF3L4, BTG1,
BTG2, BTG3, BTK, BTN2A2, BTRC, BUB1, BUB1B, BUB3, BUD13, BUD23, BUD31, BYSL, BZW1, BZW2, C10orf88, C10orf95, C11orf24, C11orf42, C11ORF48, C11orf58, C11orf65, C11orf68, C11orf71, C12orf57, C12orf60,
C12orf75, C14orf119, C14orf93, C15orf40, C15orf61, C16orf46, C16orf54, C16orf86, C16orf95, C18ORF21, C18orf32, C18orf54, C19orf12, C19orf25, C19orf44, C19orf47, C19orf48P, C19orf53, C19orf73, C19orf81, C1D, C1GALT1, C1GALT1C1, C1orf115, C1orf122,
C1orf159, C1orf174, C1orf216, C1orf220, C1orf35, C1orf50, C1orf52, C1orf74, C1QBP, C1QTNF3, C1RL, C1RL-AS1, C20orf144, C20orf204, C21orf58, C21orf91, C22orf39, C22orf46P, C2CD2, C2CD3, C2CD4A, C2CD4D, C2CD5, C2orf15, C2orf42,
C2orf68, C2orf69, C2orf76, C3, C3orf18, C3orf38, C4orf33, C4orf46, C5orf15, C5orf22, C5orf24, C5orf34, C6orf120, C6orf52, C6orf62, C6orf89, C7orf25, C8G, C8orf44, C8orf44-SGK3, C9orf163, C9orf43, C9orf72, C9orf78, C9orf85,
CA11, CA13, CA4, CA5BP1, CAAP1, CAB39, CAB39L, CABIN1, CABLES1, CABLES2, CABYR, CACHD1, CACTIN, CACUL1, CACYBP, CADM1, CAGE1, CAHM, CALCOCO1, CALCOCO2, CALHM6, CALM1, CALM2, CALM3, CALR,
CALR3, CALU, CAMK1D, CAMK2D, CAMK2G, CAMK4, CAMKMT, CAMLG, CAMTA1, CAMTA2, CAND1, CANT1, CANX, CAP1, CAPN1, CAPN10, CAPN15, CAPNS1, CAPRIN1, CAPRIN2, CAPS2, CAPZA1, CAPZA2, CARD11, CARD19,
CARD8, CARD8-AS1, CARF, CARHSP1, CARINH, CARMIL1, CARMIL2, CARNMT1, CARS1, CARS2, CASC2, CASC3, CASD1, CASP10, CASP2, CASP3, CASP6, CASP7, CASP8, CASP8AP2, CASP9, CAST, CAT, CATSPERD, CATSPERE,
CATSPERG, CAV1, CAVIN3, CBFA2T3, CBFB, CBL, CBLB, CBLL1, CBLN3, CBR4, CBX1, CBX3, CBX3P2, CBX4, CBX5, CBX6, CBX8, CBY2, CC2D1B, CC2D2B, CCAR1, CCAR2, CCDC102A, CCDC102B, CCDC106,
CCDC107, CCDC121, CCDC122, CCDC124, CCDC13, CCDC134, CCDC137, CCDC142, CCDC146, CCDC15, CCDC150, CCDC157, CCDC159, CCDC163, CCDC167, CCDC171, CCDC174, CCDC18, CCDC186, CCDC191, CCDC24, CCDC25, CCDC28A, CCDC28B, CCDC32,
CCDC34, CCDC43, CCDC47, CCDC50, CCDC51, CCDC57, CCDC59, CCDC6, CCDC61, CCDC7, CCDC77, CCDC80, CCDC82, CCDC83, CCDC85B, CCDC86, CCDC87, CCDC88A, CCDC88B, CCDC88C, CCDC90B, CCDC97, CCL1, CCL22, CCL3,
CCL5, CCM2, CCNA2, CCNB2, CCNC, CCND2, CCND3, CCNDBP1, CCNF, CCNG1, CCNG2, CCNH, CCNI, CCNJ, CCNK, CCNL1, CCNL2, CCNT1, CCNT2, CCNYL1, CCPG1, CCR1, CCR10, CCR6, CCR7,
CCR8, CCS, CCSER2, CCT2, CCT3, CCT4, CCT5, CCT6A, CCT6A2P, CCT6B, CCT7, CCT8, CD101, CD164, CD19, CD22, CD226, CD27, CD274, CD28, CD2AP, CD2BP2, CD300A, CD320, CD37,
CD38, CD40, CD44, CD46, CD47, CD48, CD52, CD53, CD55, CD58, CD59, CD63, CD68, CD69, CD70, CD72, CD74, CD79A, CD79B, CD80, CD82, CD83, CDAN1, CDC123, CDC14A,
CDC20, CDC20B, CDC25A, CDC25B, CDC25C, CDC26, CDC27, CDC37, CDC37L1, CDC40, CDC42, CDC42EP3, CDC42EP4, CDC42SE1, CDC42SE2, CDC45, CDC50A, CDC5L, CDC6, CDC7, CDC73, CDCA2, CDCA3, CDCA4, CDCA5,
CDCA7, CDCA7L, CDCA8, CDHR2, CDIN1, CDIP1, CDIPT, CDK1, CDK10, CDK12, CDK13, CDK14, CDK16, CDK17, CDK19, CDK2AP2, CDK4, CDK5, CDK5RAP1, CDK5RAP2, CDK5RAP3, CDK6, CDK7, CDK8, CDKAL1,
CDKL1, CDKL3, CDKL5, CDKN1A, CDKN1B, CDKN2A, CDKN2A-AS1, CDKN2AIP, CDKN2B-AS1, CDKN2C, CDKN2D, CDNF, CDPF1, CDS2, CDV3, CDYL2, CEACAM1, CEACAM19, CEBPG, CEBPZ, CELF1, CELSR3, CEMIP2, CENATAC, CENPA,
CENPC, CENPE, CENPH, CENPK, CENPL, CENPM, CENPN, CENPO, CENPP, CENPQ, CENPS, CENPS-CORT, CENPT, CENPU, CEP104, CEP120, CEP135, CEP152, CEP162, CEP164, CEP170, CEP19, CEP192, CEP20, CEP290,
CEP295, CEP350, CEP43, CEP44, CEP55, CEP57, CEP57L1, CEP63, CEP68, CEP70, CEP76, CEP78, CEP83, CEP85, CEP85L, CEP89, CEP95, CEP97, CEPT1, CERS4, CERS5, CERS6, CERT1, CES2, CETN3,
CFAP119, CFAP20, CFAP210, CFAP251, CFAP276, CFAP298, CFAP36, CFAP410, CFAP418, CFAP46, CFAP53, CFAP61, CFAP68, CFAP91, CFAP97, CFDP1, CFL1, CFL1P1, CFL2, CFLAR, CFLAR-AS1, CFP, CGAS, CGGBP1, CGRRF1,
CHAC1, CHAC2, CHAF1A, CHCHD1, CHCHD10, CHCHD2, CHCHD3, CHCHD4, CHCHD5, CHCHD7, CHD1, CHD1L, CHD2, CHD3, CHD4, CHD8, CHD9, CHDH, CHEK1, CHEK2, CHERP, CHIC2, CHKA, CHM, CHMP1A,
CHMP1B, CHMP2B, CHMP3, CHMP4A, CHMP4B, CHMP5, CHMP7, CHORDC1, CHP1, CHPF, CHRAC1, CHRNA6, CHST11, CHST2, CHST7, CHSY1, CHTF8, CHTOP, CHUK, CHURC1, CHURC1-FNTB, CIAO1, CIAO2A, CIAO2B, CIAO3,
CIAPIN1, CIC, CIDEC, CIITA, CILK1, CIMAP1B, CINP, CIP2A, CIPC, CIRBP, CIRBP-AS1, CISD1, CISD2, CITED2, CKAP2, CKAP4, CKAP5, CKS1B, CKS2, CLASP1, CLASRP, CLCC1, CLCF1, CLCN2, CLCN3,
CLCN6, CLCN7, CLDN12, CLDND1, CLDND2, CLEC16A, CLEC17A, CLEC2D, CLEC7A, CLECL1, CLHC1, CLIC2, CLIC4, CLIP2, CLK1, CLK2, CLK4, CLN3, CLN5, CLN6, CLNK, CLNS1A, CLOCK, CLP1, CLPB,
CLPP, CLPSL1, CLPTM1, CLPX, CLSPN, CLTA, CLTB, CLTC, CLUH, CLUHP3, CMAHP, CMC1, CMC2, CMPK1, CMPK2, CMSS1, CMTM3, CMTR1, CMTR2, CNBP, CNDP2, CNEP1R1, CNN2, CNNM2, CNNM3,
CNOT1, CNOT10, CNOT11, CNOT12, CNOT2, CNOT3, CNOT4, CNOT6, CNOT6L, CNOT7, CNOT8, CNOT9, CNPPD1, CNPY2, CNPY3, CNPY4, CNR2, CNST, CNTNAP1, CNTROB, COA1, COA4, COA5, COA6, COA7,
COA8, COASY, COG1, COG2, COG3, COG4, COG5, COG7, COG8, COIL, COL16A1, COL19A1, COLEC11, COMMD1, COMMD10, COMMD2, COMMD3, COMMD3-BMI1, COMMD6, COMMD9, COMTD1, COP1, COPA, COPB1, COPB2,
COPE, COPG1, COPS2, COPS3, COPS4, COPS5, COPS6, COPS7A, COPS7B, COPS8, COPS9, COPZ1, COQ10B, COQ2, COQ3, COQ4, COQ5, COQ7, COQ8A, COQ8B, COQ9, CORO1A, CORO1C, CORO7, CORO7-PAM16,
COTL1, COX10, COX11, COX14, COX15, COX16, COX17, COX18, COX19, COX20, COX4I1, COX5A, COX5B, COX6A1, COX6B1, COX6C, COX7A2, COX7A2L, COX7B, COX7C, COX8A, COXFA4, CPAP, CPEB2, CPEB3,
CPEB4, CPLANE1, CPNE1, CPNE8, CPOX, CPPED1, CPS1, CPSF1, CPSF2, CPSF3, CPSF4, CPSF6, CPSF7, CPT2, CPXM1, CR2, CRACR2A, CRADD, CRAT, CRCP, CREB1, CREB3, CREB3L2, CREB3L4, CREBL2,
CREBRF, CREBZF, CRELD1, CREM, CRIM1, CRIP1, CRIP3, CRIPT, CRK, CRKL, CRLF3, CRLS1, CROT, CRPPA, CRTC1, CRTC2, CRY2, CRYBB2P1, CRYL1, CRYM, CRYZ, CRYZL1, CS, CSAD, CSDE1,
CSE1L, CSF1, CSGALNACT2, CSK, CSKMT, CSNK1A1, CSNK1D, CSNK1G1, CSNK1G2, CSNK1G3, CSNK2A1, CSPP1, CSRNP2, CSRP1, CSRP2, CSTF1, CSTF2T, CSTF3, CSTPP1, CTBP1, CTBP1-DT, CTBS, CTC1, CTCF, CTDNEP1,
CTDP1, CTDSP1, CTDSP2, CTDSPL2, CTF1, CTH, CTHRC1, CTNNB1, CTNNBL1, CTNS, CTPS1, CTPS2, CTR9, CTRB2, CTSA, CTSC, CTSH, CTSO, CTSS, CTSZ, CTTNBP2NL, CTU1, CUEDC1, CUEDC2, CUL1,
CUL2, CUL3, CUL4A, CUL5, CUL7, CUL9, CUTA, CUTC, CWC15, CWC22, CWC25, CWC27, CWF19L1, CWF19L2, CX3CL1, CXCL10, CXCR3, CXCR4, CXCR5, CXorf38, CXorf58, CXXC1, CXXC4, CXXC5, CYB561,
CYB561A3, CYB561D1, CYB561D2, CYB5A, CYB5B, CYB5D1, CYB5D2, CYB5R2, CYB5R4, CYB5R5, CYBA, CYBC1, CYBRD1, CYC1, CYCS, CYLD, CYP20A1, CYP2R1, CYP2U1, CYP4V2, CYP51A1, CYP7B1, CYREN, CYRIB, CYS1,
CYSRT1, CYSTM1, CYTH2, CYTH4, CYTIP, CZIB, DAD1, DAG1, DALRD3, DANCR, DAP, DAP3, DAPK1, DAPK3, DAPP1, DARS1, DARS2, DAZAP1, DAZAP2, DBF4, DBF4B, DBI, DBIL5P, DBNL, DBP,
DBT, DCAF1, DCAF10, DCAF11, DCAF12, DCAF13, DCAF15, DCAF16, DCAF17, DCAF5, DCAF6, DCAF7, DCAF8, DCAKD, DCANP1, DCBLD1, DCBLD2, DCDC1, DCHS2, DCK, DCLRE1A, DCLRE1B, DCLRE1C, DCP1A, DCP1B,
DCP2, DCPH1, DCPS, DCTD, DCTN1, DCTN4, DCTN5, DCTN6, DCTPP1, DCUN1D2, DCUN1D3, DCUN1D5, DDA1, DDB1, DDB2, DDHD1, DDHD2, DDI2, DDIAS, DDIT3, DDIT4, DDOST, DDR2, DDRGK1, DDX1,
DDX11L2, DDX18, DDX19A, DDX19B, DDX20, DDX21, DDX23, DDX24, DDX25, DDX27, DDX28, DDX31, DDX39A, DDX39B, DDX3X, DDX41, DDX42, DDX46, DDX47, DDX49, DDX5, DDX50, DDX51, DDX54, DDX55,
DDX56, DDX59, DDX6, DDX60, DDX60L, DEAF1, DECR1, DEDD, DEDD2, DEF6, DEGS1, DEK, DELE1, DENND1A, DENND1C, DENND3, DENND4A, DENND4B, DENND5A, DENND5B, DENND6A, DENND6B, DENR, DEPDC1B, DEPDC4,
DEPDC5, DERL1, DERL2, DESI1, DESI2, DET1, DFFA, DFFB, DGAT1, DGAT2, DGKA, DGKD, DGKE, DGKH, DGLUCY, DGUOK, DHCR24, DHCR7, DHDDS, DHFR, DHFR2, DHODH, DHPS, DHRS12, DHRS13,
DHRS4, DHRS4-AS1, DHRS7, DHRS7B, DHTKD1, DHX15, DHX29, DHX30, DHX34, DHX35, DHX38, DHX40, DHX58, DHX8, DHX9, DIABLO, DIAPH1, DIAPH3, DICER1, DICER1-AS1, DIDO1, DIMT1, DIP2A, DIP2B, DIPK1A,
DIPK2A, DIS3, DIS3L, DIS3L2, DIXDC1, DLAT, DLD, DLEU1, DLEU2, DLG1, DLG2, DLG4, DLGAP5, DLST, DMAC1, DMAC2, DMAP1, DMTF1, DMWD, DMXL1, DMXL2, DNA2, DNAAF10, DNAAF19, DNAAF2,
DNAAF5, DNAAF8, DNAI4, DNAI7, DNAJA1, DNAJA2, DNAJA3, DNAJB1, DNAJB11, DNAJB12, DNAJB14, DNAJB2, DNAJB4, DNAJB5, DNAJB9, DNAJC1, DNAJC10, DNAJC11, DNAJC13, DNAJC14, DNAJC15, DNAJC16, DNAJC17, DNAJC2, DNAJC24,
DNAJC25, DNAJC25-GNG10, DNAJC27, DNAJC27-AS1, DNAJC3, DNAJC30, DNAJC4, DNAJC7, DNAJC9, DNAJC9-AS1, DNAL1, DNASE1L3, DNASE2, DNLZ, DNM1L, DNM2, DNMT1, DNPH1, DNTTIP1, DNTTIP2, DOC2GP, DOCK10, DOCK11, DOCK2, DOCK4,
DOCK8, DOCK8-AS1, DOHH, DOK2, DOK3, DOLK, DOLPP1, DOP1A, DOT1L, DPAGT1, DPCD, DPF2, DPH1, DPH3, DPH5, DPH6, DPM1, DPP3, DPP4, DPP8, DPP9, DPY19L2P2, DPY19L3, DPY19L4, DPY30,
DPYD, DR1, DRAM1, DRAM2, DRAP1, DRC10, DRC8, DRG1, DRG2, DROSHA, DSCC1, DSCR9, DSE, DSN1, DSTYK, DTD1, DTL, DTNBP1, DTWD1, DTWD2, DTX3L, DTX4, DTYMK, DUS1L, DUS2,
DUS3L, DUS4L, DUSP1, DUSP10, DUSP11, DUSP12, DUSP16, DUSP2, DUSP22, DUSP28, DUSP4, DUSP5, DUT, DVL2, DXO, DYM, DYNC1I2, DYNC1LI1, DYNC1LI2, DYNC2I1, DYNC2I2, DYNC2LI1, DYNLL1, DYNLRB1, DYNLRB2,
DYNLT1, DYNLT2, DYNLT2B, DYNLT4, DYRK1A, DYRK1B, DZANK1, DZIP3, E2F1, E2F3, E2F5, E2F6, E2F8, E4F1, EAF1, EAF2, EARS2, EBAG9, EBF1, EBI3, ECD, ECE2, ECH1, ECHDC1, ECHDC2,
ECI1, ECI2, ECSIT, EDC3, EDC4, EDDM3B, EDEM1, EDEM3, EDN1, EDN2, EDRF1, EEA1, EED, EEF1A1, EEF1AKMT1, EEF1AKMT2, EEF1AKMT3, EEF1B2, EEF1D, EEF1E1, EEF1E1-BLOC1S5, EEF1G, EEF2, EEF2K, EEFSEC,
EEIG1, EEIG2, EFCAB11, EFCAB13, EFCAB14, EFCAB7, EFEMP2, EFHC1, EFL1, EFNA4, EFR3A, EFTUD2, EGFEM1P, EGLN2, EGLN3, EGOT, EGR1, EGR2, EGR3, EHBP1L1, EHD1, EHD4, EHMT1, EI24, EID1,
EID2, EID2B, EIF1, EIF1AD, EIF1AX, EIF1B, EIF2A, EIF2AK1, EIF2AK2, EIF2AK3, EIF2AK4, EIF2B1, EIF2B2, EIF2B3, EIF2B4, EIF2B5, EIF2D, EIF2S1, EIF2S2, EIF2S3, EIF3A, EIF3B, EIF3D, EIF3E, EIF3F,
EIF3G, EIF3I, EIF3J, EIF3K, EIF3L, EIF3M, EIF4A1, EIF4A2, EIF4A3, EIF4B, EIF4E, EIF4E2, EIF4EBP1, EIF4ENIF1, EIF4G1, EIF4G2, EIF4G3, EIF4H, EIF5, EIF5A, EIF5B, EIF6, EIPR1, ELAC1, ELAC2,
ELAPOR1, ELAVL1, ELAVL3, ELF1, ELF3, ELK3, ELK4, ELL, ELL2, ELL3, ELMO1, ELMO2, ELMOD2, ELMOD3, ELOA, ELOB, ELOC, ELOF1, ELOVL1, ELOVL5, ELOVL6, ELP1, ELP2, ELP3, ELP4,
ELP5, ELP6, EMC1, EMC10, EMC2, EMC3, EMC4, EMC6, EMC7, EMC8, EMC9, EME1, EME2, EMG1, EML3, EML6, EMP3, EMSY, EMX1, ENC1, ENDOD1, ENDOG, ENDOV, ENKD1, ENKUR,
ENO1, ENO1-AS1, ENO2, ENO3, ENO4, ENOPH1, ENOX2, ENPP2, ENPP4, ENSA, ENTPD3-AS1, ENTPD5, ENTR1, ENY2, EOGT, EOLA1, EOLA2, EOMES, EP300, EP400P1, EPB41L2, EPB41L4A-AS1, EPB41L5, EPC1, EPC2,
EPCIP-AS1, EPDR1, EPG5, EPHA6, EPHB1, EPHB2, EPHX2, EPM2A, EPM2AIP1, EPN1, EPRS1, EPS15, EPS8, EPSTI1, ERAL1, ERAP1, ERAP2, ERBIN, ERCC1, ERCC3, ERCC4, ERCC5, ERCC6, ERCC6L2, ERCC6L2-AS1,
ERCC8, ERG28, ERGIC1, ERGIC2, ERH, ERI2, ERICH3, ERICH6, ERLEC1, ERLIN1, ERLIN2, ERMAP, ERMARD, ERN1, ERO1A, ERO1B, ERP29, ERP44, ERV3-1, ESAM, ESCO1, ESCO2, ESD, ESF1, ESPL1,
ESPNP, ESR1, ESR2, ESRP2, ESRRA, ESS2, ESYT1, ESYT2, ETF1, ETFA, ETFB, ETFDH, ETFRF1, ETNK1, ETV2, ETV5, ETV6, EVC, EVL, EWSR1, EXD1, EXD2, EXD3, EXO1, EXO5,
EXOC2, EXOC4, EXOC5, EXOC8, EXOG, EXOSC1, EXOSC10, EXOSC2, EXOSC3, EXOSC4, EXOSC5, EXOSC6, EXOSC7, EXOSC8, EXOSC9, EXT1, EXTL2, EXTL3, EYA3, EZH1, EZH2, EZR, F11R, F13A1, F2RL3,
FAAH2, FAAP100, FAAP24, FABP5, FABP9, FADD, FADS1, FADS2, FAF1, FAF2, FAHD1, FAHD2A, FAM110A, FAM111A, FAM111B, FAM114A2, FAM120A, FAM120AOS, FAM120B, FAM133B, FAM135A, FAM13B, FAM149B1, FAM151A, FAM156A,
FAM161A, FAM162A, FAM167A, FAM168A, FAM168B, FAM171A1, FAM174A, FAM174C, FAM177A1, FAM185A, FAM204A, FAM215A, FAM216A, FAM218A, FAM219B, FAM222A, FAM227B, FAM229B, FAM234A, FAM241A, FAM24B, FAM24B-CUZD1, FAM32A, FAM3C, FAM43A,
FAM47E, FAM53C, FAM76A, FAM76B, FAM78A, FAM8A1, FAM91A1, FAN1, FANCA, FANCC, FANCF, FANCG, FANCI, FANCL, FANCM, FANK1, FAR1, FARP2, FARS2, FARSA, FARSB, FAS, FAS-AS1, FASN, FASTK,
FASTKD1, FASTKD2, FASTKD3, FASTKD4, FASTKD5, FAU, FBH1, FBL, FBN1, FBXL12, FBXL13, FBXL15, FBXL17, FBXL18, FBXL19, FBXL19-AS1, FBXL22, FBXL5, FBXL6, FBXL8, FBXL9P, FBXO11, FBXO15, FBXO21, FBXO22,
FBXO24, FBXO30, FBXO31, FBXO33, FBXO34, FBXO36, FBXO38, FBXO4, FBXO42, FBXO45, FBXO46, FBXO48, FBXO5, FBXO7, FBXO8, FBXO9, FBXW11, FBXW2, FBXW4, FBXW5, FBXW7, FBXW8, FBXW9, FCAMR, FCER2,
FCF1, FCGBP, FCHO1, FCHSD2, FCMR, FCRL4, FCRLA, FCSK, FDFT1, FDPS, FDX1, FDX2, FDXACB1, FDXR, FEM1A, FEM1B, FEM1C, FEN1, FER, FERMT3, FERRY3, FFAR1, FFAR2, FGD2, FGD6,
FGF11, FGF14-IT1, FGF17, FGF2, FGF9, FGFBP3, FGFR1OP2, FGGY, FGR, FH, FHIP1B, FHIT, FHOD1, FIBP, FICD, FIG4, FILIP1, FIP1L1, FIRRM, FIS1, FIZ1, FKBP11, FKBP14, FKBP15, FKBP1A,
FKBP1A-SDCBP2, FKBP2, FKBP3, FKBP5, FKBP7, FKBP8, FKBPL, FKTN, FLAD1, FLCN, FLI1, FLII, FLJ13224, FLJ21408, FLJ30679, FLJ37035, FLJ42351, FLJ45079, FLT3LG, FLVCR2, FLYWCH1, FLYWCH2, FMC1, FMNL1, FMNL3,
FMO4, FNBP1, FNBP4, FNDC11, FNDC3A, FNDC3B, FNDC8, FNIP1, FNTA, FNTB, FOS, FOSB, FOSL2, FOXA3, FOXD2, FOXJ3, FOXK1, FOXM1, FOXN2, FOXO3, FOXP4, FOXRED1, FPGS, FPGT, FPGT-TNNI3K,
FRA10AC1, FRG1, FRG1BP, FRMD8, FRS2, FRS3, FRYL, FSAF1, FSCN1, FSD1L, FSTL3, FTCDNL1, FTH1, FTHL17, FTL, FTO, FTSJ1, FTSJ3, FTX, FUBP1, FUBP3, FUCA2, FUS, FUT2BP, FUT4,
FUT8, FUZ, FXN, FXR1, FYRD1, FYTTD1, FZD1, FZD5, FZR1, G0S2, G2E3, G3BP1, G3BP2, G6PC3, G6PD, GABARAP, GABPA, GABPB1, GABPB1-IT1, GABPB2, GADD45A, GADD45B, GADD45GIP1, GAK, GALC,
GALE, GALK2, GALM, GALNS, GALNT10, GALNT18, GALNT2, GALNT4, GALNT6, GALNT7, GALT, GAN, GANAB, GANC, GAPDH, GAR1, GARIN5A, GARRE1, GARS1, GART, GAS2, GAS5, GATAD1, GATAD2A, GATAD2B,
GATB, GATC, GATD1, GATD3, GATM, GBA1, GBA1LP, GBA2, GBE1, GBF1, GBP4, GBP5, GCC1, GCC2, GCDH, GCFC2, GCH1, GCLC, GCLM, GCN1, GCNT1, GCSAM, GDAP1, GDAP2, GDF9,
GDI2, GDPD5, GEM, GEMIN4, GEMIN5, GEMIN7, GEMIN8, GEMIN8P4, GEN1, GET3, GET4, GFER, GFI1, GFM1, GFM2, GFOD2, GFPT1, GFUS, GGA1, GGA2, GGA3, GGCT, GGCX, GGH, GGNBP2,
GGPS1, GH1, GHDC, GHITM, GHRL, GHRLOS, GID4, GID8, GIGYF2, GIMAP6, GIMAP8, GIN1, GINM1, GINS1, GINS3, GINS4, GIPR, GJB2, GK, GK5, GLA, GLB1, GLB1L, GLCCI1, GLCE,
GLE1, GLG1, GLI1, GLMN, GLO1, GLOD4, GLRX, GLRX2, GLRX3, GLRX5, GLS, GLT8D1, GLTPD2, GLUD1, GLUL, GLYCTK, GLYR1, GMCL1, GMDS, GMEB1, GMEB2, GMFB, GMIP, GMNN, GMPPA,
GMPPB, GMPR2, GMPS, GNA13, GNA15, GNAI2, GNAI3, GNB1, GNB1L, GNB2, GNG2, GNG5, GNGT2, GNL2, GNL3, GNL3L, GNPAT, GNPTG, GNRHR2, GOLGA1, GOLGA2, GOLGA4, GOLGA7, GOLGA8B, GOLIM4,
GOLM2, GOLPH3, GOLPH3L, GOLT1A, GOLT1B, GON4L, GON7, GOPC, GORAB, GORASP1, GORASP2, GOSR1, GOSR2, GOT1, GOT2, GP1BA, GPAA1, GPALPP1, GPAM, GPAT4, GPATCH1, GPATCH11, GPATCH2, GPATCH2L, GPATCH3,
GPATCH4, GPATCH8, GPBP1, GPBP1L1, GPC5, GPCPD1, GPD2, GPER1, GPHN, GPHRA, GPI, GPKOW, GPN1, GPN2, GPN3, GPR107, GPR108, GPR132, GPR137, GPR137C, GPR15LG, GPR180, GPR19, GPR55, GPR63,
GPRC5C, GPS2, GPX1, GPX4, GRAMD1A, GRAMD1C, GRAMD2B, GRB2, GRHPR, GRIN2A, GRINA, GRIPAP1, GRK2, GRK3, GRK4, GRK5, GRK6, GRN, GRPEL1, GRPEL2, GRSF1, GRWD1, GSAP, GSDMD, GSE1,
GSK3A, GSK3B, GSPT1, GSR, GSS, GSTA4, GSTCD, GSTK1, GSTM1, GSTM4, GSTO1, GSTO2, GSTP1, GSTZ1, GTF2A1, GTF2B, GTF2E1, GTF2E2, GTF2F1, GTF2H1, GTF2H3, GTF2H5, GTF2I, GTF3A, GTF3C1,
GTF3C2, GTF3C3, GTF3C4, GTF3C5, GTF3C6, GTPBP1, GTPBP10, GTPBP2, GTPBP4, GTPBP8, GTSE1, GTSE1-DT, GUCD1, GUCY1A1, GUCY1B2, GUF1, GUK1, GUSB, GXYLT1, GYG1, GYPC, GYS1, H1-10, H1-10-AS1, H1-2,
H1-3, H1-4, H1-5, H2AC11, H2AC12, H2AC13, H2AC14, H2AC15, H2AC16, H2AC17, H2AC20, H2AC21, H2AC25, H2AC4, H2AC6, H2AC7, H2AC8, H2AJ, H2AX, H2AZ1, H2AZ2, H2BC10, H2BC11, H2BC12, H2BC13,
H2BC14, H2BC15, H2BC17, H2BC21, H2BC26, H2BC3, H2BC4, H2BC5, H2BC7, H2BC8, H2BC9, H3-3A, H3-3B, H3C1, H3C10, H3C11, H3C12, H3C2, H3C3, H3C4, H3C7, H3C8, H3P6, H4C1, H4C11,
H4C12, H4C13, H4C16, H4C2, H4C3, H4C4, H4C5, H4C6, H4C8, H4C9, H6PD, HAAO, HACD2, HACD4, HACL1, HACL2, HADHA, HADHB, HAGH, HAND1, HAPSTR1, HARBI1, HARS1, HARS2, HASPIN,
HAT1, HAUS1, HAUS2, HAUS5, HAUS6, HAUS8, HAX1, HBP1, HBS1L, HCFC1, HCFC1R1, HCFC2, HCG11, HCG18, HCG25, HCLS1, HCRT, HCST, HDAC1, HDAC2, HDAC4, HDDC2, HDDC3, HDGF, HDHD2,
HDIP1, HDLBP, HEATR1, HEATR5A, HEATR5B, HECTD1, HECTD2, HECTD3, HECTD4, HEG1, HELB, HELLS, HELQ, HEMK1, HERC1, HERC4, HERC5, HERC6, HERPUD1, HERPUD2, HES1, HES5, HEXA, HEXA-AS1, HEXB,
HEXIM1, HEXIM2, HEY1, HGS, HGSNAT, HHAT, HIBADH, HIBCH, HIF1A, HIF1AN, HIGD1A, HIGD2A, HIGD2B, HIKESHI, HILPDA, HINFP, HINT1, HINT2, HINT3, HIP1, HIPK1, HIPK2, HIPK3, HIRA, HIRIP3
